Organism: Homo sapiens
Source: Human Phenotype Ontology gene annotations

Genes with this phenotype in their diseases (2):
- TCTN3 (tectonic family member 3): Joubert syndrome 18 (OMIM:614815, 3/5)
- KIAA0753 (KIAA0753): short-rib thoracic dysplasia 21 without polydactyly (OMIM:619479, 2/5)

Phenotype: Trident pelvis
Spurs at the medial and lateral acetabular margin and in the center of the acetabulum gives rise to shape resembling a three-pronged spear known as trident.
Identifier: HP:0034044
Synonyms: Trident sign
Parent terms: is a Abnormal hip joint morphology
